# TET2 (tet methylcytosine dioxygenase 2) (part 1 of 5)

Organism: Homo sapiens
Source: GTRD 20.06
Method: at least one ChIP-seq meta-cluster of the factor in the promoter, -1000 to +100 bp from the transcription start site

Bound genes (13103):
A1BG, A1BG-AS1, A2M-AS1, AAAS, AACS, AAGAB, AAK1, AAMDC, AAMP, AANAT, AAR2, AARD, AARS1, AARS2, AARSD1, AASDH, AASDHPPT, AATBC, AATF, ABAT, ABCA11P, ABCA15P, ABCA17P, ABCA3, ABCA4,
ABCA5, ABCA7, ABCB10, ABCB4, ABCB6, ABCB8, ABCB9, ABCC10, ABCC3, ABCC5, ABCD1, ABCD3, ABCD4, ABCE1, ABCF1, ABCF2, ABCF3, ABCG1, ABHD10, ABHD11, ABHD12, ABHD13, ABHD14A, ABHD14A-ACY1, ABHD14B,
ABHD17B, ABHD17C, ABHD18, ABHD2, ABHD3, ABHD4, ABHD5, ABHD8, ABI1, ABI2, ABITRAM, ABLIM2, ABR, ABRAXAS1, ABRAXAS2, ABT1, ABTB1, ABTB2, ABTB3, AC000035.1, AC001226.1, AC002310.2, AC002310.4, AC002470.1, AC004053.1,
AC004156.1, AC004706.1, AC004771.4, AC004825.2, AC004839.2, AC004895.1, AC005224.1, AC005229.4, AC005288.1, AC005332.1, AC005332.4, AC005342.1, AC005625.1, AC005696.1, AC005746.1, AC005746.2, AC005759.1, AC005786.2, AC005920.1, AC006238.1, AC006483.2, AC007029.1, AC007250.1, AC007405.3, AC007663.3,
AC007834.1, AC007881.3, AC007950.2, AC008608.2, AC008655.2, AC008676.1, AC008686.1, AC008734.2, AC008735.2, AC008738.1, AC008750.5, AC008763.1, AC008764.5, AC008764.6, AC008875.1, AC009061.1, AC009088.3, AC009097.4, AC009126.1, AC009127.1, AC009133.2, AC009133.4, AC009148.1, AC009163.7, AC009309.1,
AC009403.2, AC009495.3, AC009509.2, AC009522.1, AC009570.1, AC009812.1, AC009961.1, AC010198.1, AC010271.2, AC010319.3, AC010319.5, AC010327.5, AC010336.1, AC010487.3, AC010504.1, AC010542.5, AC010654.1, AC010761.2, AC010761.6, AC010913.1, AC010969.1, AC010973.2, AC010997.2, AC010997.5, AC011445.2,
AC011455.1, AC011466.1, AC011468.5, AC011498.1, AC011815.1, AC012313.7, AC012313.9, AC012358.3, AC012645.4, AC013394.1, AC013565.3, AC015712.1, AC015726.2, AC015795.1, AC015802.4, AC015813.1, AC015819.2, AC015849.2, AC015871.4, AC015912.3, AC016257.1, AC016405.2, AC016738.1, AC016773.1, AC017083.1,
AC017100.1, AC018638.7, AC018653.1, AC018690.1, AC018730.1, AC020765.2, AC020910.5, AC020922.4, AC020978.4, AC021016.3, AC021188.1, AC021549.1, AC022007.1, AC022098.2, AC022098.4, AC022113.1, AC022201.2, AC022364.1, AC022613.2, AC022784.3, AC022916.1, AC023300.1, AC023509.3, AC023790.2, AC024575.1,
AC025048.1, AC025165.5, AC025262.1, AC025280.1, AC025287.2, AC025766.1, AC026191.1, AC026202.2, AC026401.2, AC026458.2, AC026471.1, AC026726.1, AC026770.1, AC027031.2, AC027088.1, AC027237.4, AC027277.2, AC027307.1, AC027307.3, AC027644.3, AC027682.6, AC027801.1, AC034102.3, AC034195.1, AC040934.1,
AC044849.1, AC048341.2, AC051619.8, AC051649.1, AC053503.5, AC067750.1, AC067930.1, AC068205.2, AC068418.1, AC068580.1, AC068594.1, AC068620.2, AC068724.1, AC069148.1, AC069185.1, AC069213.1, AC073050.1, AC073263.1, AC073263.2, AC073288.2, AC073314.1, AC073389.1, AC073508.3, AC073842.1, AC073842.2,
AC073957.1, AC074032.1, AC074044.1, AC074050.2, AC074050.3, AC078802.1, AC078846.1, AC078929.1, AC079305.1, AC079305.3, AC079313.2, AC079414.3, AC079447.1, AC080013.5, AC083843.2, AC083880.1, AC084018.1, AC084018.2, AC084082.1, AC084125.1, AC084262.1, AC084824.4, AC087289.2, AC087664.1, AC087749.2,
AC087752.3, AC090360.1, AC090607.5, AC090826.2, AC090844.2, AC090912.1, AC091133.3, AC091212.1, AC091271.1, AC092117.1, AC092143.2, AC092171.4, AC092295.1, AC092634.4, AC092653.1, AC092675.1, AC092720.1, AC092807.3, AC092811.1, AC092944.1, AC093152.1, AC093248.1, AC093249.2, AC093503.1, AC093512.1,
AC093523.1, AC093627.7, AC093904.1, AC096920.1, AC097532.2, AC097639.1, AC098614.1, AC098850.2, AC098934.4, AC099508.1, AC099524.1, AC099552.3, AC099811.5, AC100778.3, AC100835.1, AC100872.2, AC103724.3, AC103925.1, AC104123.1, AC104187.1, AC104461.1, AC104472.1, AC104521.1, AC104653.2, AC104662.2,
AC104777.1, AC104985.1, AC105137.2, AC105935.1, AC106028.2, AC106782.5, AC106791.2, AC107021.2, AC108002.1, AC108134.2, AC110285.6, AC110769.2, AC112220.2, AC112236.2, AC114489.1, AC114803.1, AC114956.1, AC114956.3, AC116036.2, AC117394.2, AC118553.1, AC120024.1, AC120498.9, AC121757.1, AC121761.2,
AC123912.1, AC124067.1, AC124067.4, AC125494.1, AC125603.1, AC126696.1, AC126763.1, AC127002.2, AC127522.1, AC131212.1, AC131235.3, AC132872.1, AC133550.3, AC133552.5, AC134043.2, AC134349.1, AC134682.1, AC134772.1, AC135048.3, AC135050.5, AC135178.4, AC135279.4, AC137590.2, AC138466.1, AC139493.2,
AC139530.1, AC142472.1, AC144836.1, AC145285.3, AC145285.6, AC147067.1, AC211433.2, AC211476.2, AC231533.1, AC233280.1, AC233992.3, AC242426.2, AC242426.3, AC243571.2, AC243585.2, AC243960.3, AC245014.1, AC245014.3, AC245052.1, AC245884.8, AC246785.3, AC254629.1, ACAA1, ACACA, ACACB,
ACAD10, ACAD8, ACAD9, ACADS, ACADSB, ACAP1, ACAP2, ACAP3, ACAT2, ACBD3, ACBD4, ACBD5, ACBD7, ACCS, ACD, ACE, ACER2, ACER3, ACIN1, ACKR2, ACLY, ACO1, ACO2, ACOT13, ACOT4,
ACOT8, ACOT9, ACOX1, ACOX2, ACOX3, ACP1, ACP2, ACP6, ACP7, ACSF3, ACSL4, ACSM1, ACSM3, ACSS2, ACTA2, ACTB, ACTG1, ACTG1P25, ACTG2, ACTL6A, ACTMAP, ACTN1, ACTN1-DT, ACTN3, ACTN4,
ACTR10, ACTR1A, ACTR1B, ACTR2, ACTR3, ACTR3B, ACTR3C, ACTR6, ACTR8, ACTRT3, ACVR1, ACVR1B, ACVR1C, ACVR2B, ACVR2B-AS1, ACY1, ACYP1, ACYP2, AD000671.3, ADAD2, ADAM10, ADAM15, ADAM17, ADAM22, ADAM28,
ADAM32, ADAM33, ADAM9, ADAMTS17, ADAMTS7, ADAMTS7P4, ADAMTS9, ADAMTSL1, ADAMTSL4, ADAMTSL5, ADAP1, ADAP2, ADARB1, ADAT1, ADAT2, ADAT3, ADCK1, ADCK2, ADCK5, ADCY9, ADD1, ADD3, ADD3-AS1, ADGRA3, ADGRB3,
ADGRD1, ADGRE3, ADGRE5, ADGRF3, ADGRG1, ADGRG6, ADGRL1, ADGRL1-AS1, ADGRL2, ADGRV1, ADIPOR1, ADIPOR2, ADIRF, ADISSP, ADK, ADM2, ADNP, ADO, ADPGK, ADPGK-AS1, ADPRH, ADPRHL1, ADPRM, ADPRS, ADRA2B,
ADRA2C, ADRM1, ADSL, ADSS1, ADSS2, AEBP2, AEN, AF111167.1, AF111169.2, AF129075.2, AF129408.1, AFAP1, AFDN, AFF1, AFF4, AFF4-DT, AFG1L, AFG2B, AFG3L1P, AFG3L2, AFMID, AFTPH, AGA, AGAP1, AGAP2-AS1,
AGAP3, AGBL2, AGBL3, AGBL5, AGBL5-AS1, AGFG2, AGGF1, AGL, AGO1, AGO2, AGO3, AGPAT1, AGPAT2, AGPAT3, AGPAT5, AGR3, AGTPBP1, AGTRAP, AHCTF1, AHCY, AHCYL1, AHCYL2, AHDC1, AHI1, AHI1-DT,
AHNAK, AHNAK2, AHSA1, AHSA2P, AIDA, AIFM1, AIG1, AIMP1, AIMP2, AIP, AIRIM, AJM1, AJUBA, AK1, AK2, AK3, AK6, AK7, AK9, AKAP1, AKAP1-DT, AKAP11, AKAP12, AKAP13, AKAP17A,
AKAP19, AKAP2, AKAP3, AKAP8, AKAP8L, AKAP9, AKIP1, AKIRIN1, AKIRIN2, AKNAD1, AKR1D1, AKR1E2, AKR7A2, AKT1, AKT1S1, AKT2, AKTIP, AL008635.1, AL008718.2, AL009181.1, AL020996.1, AL020997.2, AL021578.1, AL021878.2, AL022313.2,
AL022323.2, AL023803.3, AL031432.3, AL031665.2, AL033528.2, AL034374.1, AL034428.1, AL035701.1, AL049597.2, AL049796.1, AL080276.2, AL109614.1, AL109811.4, AL109945.1, AL117335.1, AL118558.3, AL121790.2, AL121820.2, AL121906.1, AL132801.1, AL132857.1, AL133215.1, AL133297.1, AL133387.1, AL133410.1,
AL133551.1, AL135902.2, AL135905.1, AL136115.1, AL136301.1, AL136982.7, AL137009.1, AL137078.2, AL137856.1, AL138760.1, AL138762.1, AL138831.1, AL138831.2, AL138966.2, AL139035.1, AL139099.4, AL139246.5, AL139288.1, AL139384.2, AL139412.1, AL139424.1, AL139807.1, AL157813.1, AL157888.1, AL158151.3,
AL158152.2, AL158835.2, AL160291.1, AL160313.1, AL160411.1, AL161638.2, AL161729.1, AL161756.1, AL161772.1, AL161937.1, AL162231.2, AL162412.1, AL352984.1, AL353593.1, AL353708.1, AL353708.3, AL353771.1, AL353801.3, AL353803.4, AL354813.1, AL354919.2, AL355001.2, AL355472.2, AL355490.2, AL356441.1,
AL356488.2, AL356859.1, AL357033.1, AL357033.3, AL357078.1, AL357127.1, AL358472.4, AL358473.1, AL358933.1, AL359182.1, AL359258.2, AL359706.1, AL359710.1, AL359878.1, AL359880.1, AL359915.1, AL360012.1, AL360268.1, AL365295.1, AL365436.2, AL390066.1, AL391262.1, AL392046.1, AL392172.1, AL442128.2,
AL445190.1, AL445223.1, AL449266.1, AL451069.2, AL451085.1, AL499627.1, AL512604.3, AL512625.2, AL513211.1, AL513320.1, AL583722.2, AL590666.3, AL590714.1, AL590787.1, AL592071.1, AL592146.1, AL592430.2, AL596094.1, AL627171.1, AL645924.1, AL645939.4, AL691403.2, AL691432.2, AL691482.3, AL731577.2,
ALAD, ALAS1, ALDH16A1, ALDH18A1, ALDH1A2, ALDH1B1, ALDH1L2, ALDH3A2, ALDH3B1, ALDH3B2, ALDH5A1, ALDH6A1, ALDOA, ALDOC, ALG1, ALG10, ALG11, ALG12, ALG13, ALG14, ALG1L9P, ALG2, ALG3, ALG5, ALG6,
ALG8, ALKBH2, ALKBH3, ALKBH4, ALKBH5, ALKBH6, ALKBH7, ALMS1, ALOX15, ALPK1, ALS2, ALS2CL, ALYREF, AMACR, AMBRA1, AMD1, AMDHD1, AMDHD2, AMER1, AMIGO1, AMIGO3, AMN1, AMN1-AS1, AMOT, AMOTL1,
AMOTL2, AMPD3, AMZ1, AMZ2, AMZ2P1, ANAPC1, ANAPC10, ANAPC11, ANAPC13, ANAPC15, ANAPC16, ANAPC2, ANAPC5, ANAPC7, ANG, ANGEL1, ANGEL2, ANGPTL6, ANK3, ANKAR, ANKFY1, ANKHD1, ANKHD1-DT, ANKHD1-EIF4EBP3, ANKIB1,
ANKLE2, ANKMY1, ANKMY2, ANKRA2, ANKRD10, ANKRD11, ANKRD11-AS2, ANKRD12, ANKRD13A, ANKRD13B, ANKRD13C, ANKRD13C-DT, ANKRD13D, ANKRD16, ANKRD17, ANKRD17-DT, ANKRD19P, ANKRD2, ANKRD20A5P, ANKRD22, ANKRD23, ANKRD24, ANKRD26, ANKRD27, ANKRD31,
ANKRD33BP1, ANKRD34A, ANKRD34C-AS1, ANKRD35, ANKRD36, ANKRD36B, ANKRD37, ANKRD39, ANKRD40, ANKRD42, ANKRD42-DT, ANKRD44, ANKRD46, ANKRD49, ANKRD50, ANKRD53, ANKRD54, ANKRD6, ANKRD9, ANKS1A, ANKS3, ANKS6, ANKZF1, ANLN, ANO10,
ANO6, ANO8, ANP32A, ANP32B, ANP32E, ANTKMT, ANTXR2, ANXA11, ANXA2, ANXA2R, ANXA4, ANXA5, ANXA7, ANXA9, AOC2, AOPEP, AP000347.2, AP000350.5, AP000640.1, AP000692.2, AP000757.2, AP000769.2, AP000781.1, AP000936.1, AP001062.2,
AP001107.3, AP001107.5, AP001160.2, AP001160.3, AP001178.1, AP001267.1, AP001267.4, AP001269.4, AP001363.2, AP001412.1, AP001432.1, AP001437.1, AP001619.1, AP003031.1, AP003068.1, AP003419.2, AP003419.3, AP003717.1, AP004609.3, AP005329.3, AP005432.1, AP005432.2, AP006287.2, AP006621.1, AP1AR,
AP1B1, AP1G1, AP1G2, AP1M1, AP1M2, AP1S1, AP1S2, AP2A1, AP2A2, AP2B1, AP2M1, AP2S1, AP3B1, AP3B2, AP3D1, AP3M1, AP3M2, AP3S1, AP3S2, AP4B1, AP4E1, AP4M1, AP4S1, AP5B1, AP5M1,
AP5S1, AP5Z1, APAF1, APBA1, APBA3, APBB2, APBB3, APC, APC2, APEH, APEX1, APEX2, APH1A, API5, APLF, APLP1, APLP2, APMAP, APOL2, APOLD1, APOM, APOO, APOOL, APP, APP-DT,
APPBP2, APPL1, APPL2, APRT, APTR, APTX, AQP11, AQP5, AQP5-AS1, AQP6, AQR, ARAF, ARAP1, ARB2A, ARC, ARCN1, AREL1, ARF1, ARF3, ARF4, ARF5, ARF6, ARFGAP1, ARFGAP2, ARFGAP3,
ARFGEF1, ARFGEF2, ARFGEF3, ARFIP1, ARFRP1, ARG2, ARGLU1, ARHGAP1, ARHGAP10, ARHGAP11B-DT, ARHGAP12, ARHGAP19, ARHGAP19-SLIT1, ARHGAP21, ARHGAP22, ARHGAP23, ARHGAP26, ARHGAP27, ARHGAP29, ARHGAP29-AS1, ARHGAP32, ARHGAP33, ARHGAP4, ARHGAP40, ARHGAP44,
ARHGAP45, ARHGAP5, ARHGDIA, ARHGDIG, ARHGEF1, ARHGEF10, ARHGEF11, ARHGEF12, ARHGEF17, ARHGEF17-AS1, ARHGEF18, ARHGEF19, ARHGEF25, ARHGEF26, ARHGEF26-AS1, ARHGEF3, ARHGEF37, ARHGEF38, ARHGEF39, ARHGEF4, ARHGEF40, ARHGEF7, ARHGEF9, ARID1A, ARID1B,
ARID2, ARID3A, ARID3B, ARID4A, ARID4B, ARID5A, ARIH1, ARK2N, ARL1, ARL13B, ARL14EP, ARL14EPP1, ARL15, ARL16, ARL17A, ARL2, ARL2-SNX15, ARL2BP, ARL3, ARL4A, ARL4C, ARL5A, ARL5B, ARL6IP1, ARL6IP4,
ARL6IP5, ARL6IP6, ARL8A, ARL8B, ARLN, ARMC1, ARMC10, ARMC2, ARMC3, ARMC5, ARMC6, ARMC7, ARMC8, ARMH1, ARMH3, ARMH4, ARNT, ARNT2, ARPC1A, ARPC1B, ARPC2, ARPC3, ARPC4, ARPC4-TTLL3, ARPC5,
ARPC5L, ARPP19, ARRB1, ARRB2, ARRDC1, ARRDC1-AS1, ARRDC2, ARRDC3, ARRDC3-AS1, ARRDC4, ARSA, ARSD, ARSG, ARSK, ARTN, ARV1, ARVCF, ASAH1, ASAH2B, ASAP1, ASAP2, ASB13, ASB16-AS1, ASB18, ASB6,
ASB7, ASB8, ASCC1, ASCC2, ASCC3, ASF1A, ASF1B, ASH1L, ASH2L, ASL, ASNS, ASNSD1, ASPH, ASPHD1, ASPM, ASPSCR1, ASS1, ASTE1, ASTL, ASTN2, ASXL1, ASXL2, ASXL3, ATAD1, ATAD2,
ATAD2B, ATAD3A, ATAD3B, ATAD5, ATF1, ATF2, ATF3, ATF4, ATF5, ATF6B, ATF7, ATF7-NPFF, ATF7IP, ATF7IP2, ATG10, ATG101, ATG12, ATG13, ATG14, ATG16L1, ATG16L2, ATG2A, ATG3, ATG4A, ATG4D,
ATG5, ATG7, ATG9A, ATIC, ATL1, ATL2, ATL3, ATM, ATMIN, ATN1, ATOH8, ATOSA, ATOSB, ATP10D, ATP11A, ATP11B, ATP11C, ATP12A, ATP13A1, ATP13A2, ATP13A3, ATP13A4, ATP1A1, ATP1A1-AS1, ATP1A3,
ATP1B1, ATP2A1, ATP2A1-AS1, ATP2A2, ATP2B1, ATP2B4, ATP2C1, ATP2C2, ATP5F1A, ATP5F1B, ATP5F1C, ATP5F1D, ATP5F1E, ATP5IF1, ATP5MC1, ATP5MC2, ATP5MC3, ATP5ME, ATP5MF, ATP5MF-PTCD1, ATP5MG, ATP5MJ, ATP5MK, ATP5PB, ATP5PD,
ATP5PF, ATP5PO, ATP6AP1, ATP6AP1-DT, ATP6AP2, ATP6V0A1, ATP6V0A2, ATP6V0A4, ATP6V0B, ATP6V0C, ATP6V0CP3, ATP6V0D1, ATP6V0D1-DT, ATP6V0E1, ATP6V0E2, ATP6V0E2-AS1, ATP6V1A, ATP6V1B1-AS1, ATP6V1B2, ATP6V1C1, ATP6V1D, ATP6V1E1, ATP6V1E2, ATP6V1F, ATP6V1G1,
ATP6V1G2, ATP6V1G2-DDX39B, ATP7A, ATP7B, ATP8A1, ATP8B1, ATP8B1-AS1, ATP8B2, ATP9B, ATPAF1, ATPAF2, ATPSCKMT, ATR, ATRAID, ATRN, ATXN1, ATXN10, ATXN1L, ATXN2, ATXN2-AS, ATXN2L, ATXN7, ATXN7L1, ATXN7L2, ATXN7L3,
ATXN7L3B, AUH, AUNIP, AUP1, AURKA, AURKAIP1, AVL9, AVPI1, AXDND1, AXIN1, AXIN2, AXL, AZGP1P1, AZI2, AZIN1, B2M, B3GALNT1, B3GALNT2, B3GALT4, B3GALT6, B3GALT9, B3GAT3, B3GLCT, B3GNT2, B3GNT4,
B3GNT5, B4GALNT1, B4GALT1, B4GALT4, B4GALT5, B4GALT6, B4GALT7, B4GAT1, B4GAT1-DT, B9D1, B9D2, BABAM1, BABAM2, BACC1, BACE2, BACH2, BAD, BAG1, BAG3, BAG4, BAG5, BAG6, BAHCC1, BAHD1, BAIAP2,
BAIAP2-DT, BAIAP2L1, BAIAP3, BAK1, BAMBI, BANF1, BANK1, BANP, BAP1, BARD1, BARHL1, BARX2, BASP1, BASP1-AS1, BATF, BATF2, BAX, BAZ1A, BAZ1B, BAZ2A, BBC3, BBIP1, BBLN, BBOF1, BBS1,
BBS10, BBS12, BBS2, BBS4, BBS9, BBX, BCAM, BCAP29, BCAP31, BCAR1, BCAR3, BCAS1, BCAS2, BCAS3, BCAS4, BCAT2, BCCIP, BCDIN3D, BCKDHA, BCKDHB, BCKDK, BCL10, BCL11A, BCL11B, BCL2L1,
BCL2L11, BCL2L12, BCL2L13, BCL3, BCL6, BCL7B, BCL7C, BCL9, BCL9L, BCLAF1, BCO2, BCORL1, BCR, BCRP8, BDH1, BDH2, BDKRB1, BDKRB2, BDNF-AS, BDP1, BEGAIN, BEND3, BEST4, BET1L, BFAR,
BFSP1, BHLHA15, BHLHE40, BICD2, BICDL1, BICDL2, BICRAL, BIN1, BIN3, BIRC3, BIRC5, BIRC6, BIRC7, BKGD, BLCAP, BLM, BLOC1S1, BLOC1S2, BLOC1S3, BLOC1S4, BLOC1S5, BLOC1S5-TXNDC5, BLOC1S6, BLTP1, BLTP2,
BLTP3A, BLVRB, BLZF1, BMAL1, BMF, BMI1, BMP1, BMP2K, BMP2K-DT, BMP4, BMP6, BMP7, BMP8A, BMP8B, BMPER, BMPR1A, BMS1, BMS1P4, BMS1P4-AGAP5, BNIP2, BNIP3, BNIP3L, BNIPL, BOC, BOD1,
BOD1L1, BOK, BOLA1, BOP1, BORA, BORCS5, BORCS7, BORCS8, BPGM, BPHL, BPNT1, BPTF, BRAF, BRAP, BRAT1, BRCA1, BRCC3, BRD1, BRD10, BRD2, BRD4, BRD8, BRD9, BRD9P1, BRF1,
BRF2, BRI3, BRI3BP, BRICD5, BRINP2, BRINP3, BRIP1, BRIX1, BRK1, BRME1, BRMS1, BRMS1L, BROX, BRPF1, BRPF3, BRSK1, BRSK2, BRWD1, BSCL2, BSDC1, BSG, BSN, BSN-DT, BSPRY, BTAF1,
BTBD1, BTBD10, BTBD19, BTBD2, BTBD3, BTBD6, BTBD7, BTBD8, BTBD9, BTD, BTF3, BTG1, BTG2, BTG2-DT, BTK, BTN2A1, BTN2A2, BTN2A3P, BTN3A1, BTN3A2, BTN3A3, BTNL12P, BTRC, BUB1, BUB1B,
BUB3, BUD13, BUD13-DT, BUD23, BUD31, BX255925.1, BX323046.1, BYSL, BZW1, BZW2, C10orf143, C10orf67, C10orf88, C10orf88B, C10orf95-AS1, C11orf24, C11orf52, C11orf58, C11orf68, C11orf71, C11orf91, C11orf98, C12orf43, C12orf57, C12orf60,
C12orf75, C12orf76, C14orf119, C14orf132, C14orf93, C15orf40, C15orf61, C16orf46, C16orf95, C16orf95-DT, C17orf114, C17orf58, C17orf67, C17orf75, C18orf32, C18orf54, C19orf12, C19orf25, C19orf38, C19orf44, C19orf47, C19orf48P, C19orf53, C19orf73, C19orf81,
C1D, C1GALT1, C1GALT1C1, C1orf105, C1orf116, C1orf122, C1orf159, C1orf174, C1orf21, C1orf210, C1orf216, C1orf35, C1orf50, C1orf52, C1orf53, C1orf56, C1orf74, C1QBP, C1QL1, C1QL4, C1QTNF6, C1RL, C20orf96, C21orf58, C22orf23,
C22orf39, C22orf46P, C2CD2L, C2CD3, C2CD5, C2orf15, C2orf42, C2orf68, C2orf69, C2orf76, C2orf92, C3orf38, C3orf49, C3orf70, C3orf80, C4orf33, C4orf36, C4orf46, C4orf51, C5AR1, C5AR2, C5orf15, C5orf22, C5orf24, C5orf34,
C5orf47, C6orf120, C6orf136, C6orf141, C6orf52, C6orf62, C6orf89, C7orf25, C7orf57, C8G, C8orf33, C8orf44, C8orf48, C8orf58, C8orf82, C9orf163, C9orf40, C9orf43, C9orf78, C9orf85, CA11, CA12, CA13, CA2, CA5B,
CA5BP1, CAB39, CAB39L, CABIN1, CABLES1, CABLES2, CABP1, CABP1-DT, CACFD1, CACNA1A, CACNA1D, CACNA1G, CACNA1H, CACNA2D2, CACNA2D4, CACNB3, CACNG6, CACUL1, CACYBP, CAD, CADM1, CADM2, CADPS, CAGE1, CALB1,
CALB2, CALCOCO1, CALCOCO2, CALHM2, CALM1, CALM2, CALM3, CALML5, CALR, CALR3, CALU, CAMK1, CAMK2B, CAMK2D, CAMK2G, CAMK2N1, CAMK2N2, CAMKK1, CAMKK2, CAMKMT, CAMLG, CAMP, CAMSAP1, CAMSAP2, CAMTA1,
CAND1, CANT1, CANX, CAP1, CAPG, CAPN10, CAPN12, CAPN14, CAPN15, CAPN5, CAPN7, CAPN8, CAPNS1, CAPRIN1, CAPRIN2, CAPS2, CAPSL, CAPSL-DT, CAPZA1, CAPZA2, CAPZB, CARD14, CARD19, CARD8, CARF,
CARHSP1, CARHSP1-DT, CARM1, CARMIL1, CARMIL2, CARMIL3, CARNMT1, CARS1, CARS2, CASC11, CASC2, CASC3, CASK, CASKIN2, CASP2, CASP6, CASP7, CASP8AP2, CASP9, CAST, CASTOR1, CASTOR2, CASTOR3P, CASZ1, CAT,
CATIP, CATIP-AS1, CATSPER2P1, CATSPERD, CATSPERE, CATSPERG, CATSPERQ, CBFA2T2, CBFA2T3, CBFB, CBL, CBLB, CBLL1, CBLL1-AS1, CBLN3, CBR1, CBX1, CBX3, CBX3P2, CBX4, CBX5, CBX6, CBX7, CBX8, CBY1,
CC2D1A, CC2D1B, CC2D2A, CC2D2B, CCAR1, CCAR2, CCDC102B, CCDC106, CCDC107, CCDC117, CCDC12, CCDC120, CCDC122, CCDC124, CCDC125, CCDC126, CCDC127, CCDC134, CCDC136, CCDC137, CCDC14, CCDC142, CCDC146, CCDC148, CCDC149,
CCDC15, CCDC150, CCDC157, CCDC159, CCDC163, CCDC167, CCDC171, CCDC174, CCDC175, CCDC18, CCDC180, CCDC183, CCDC186, CCDC191, CCDC192, CCDC194, CCDC24, CCDC3, CCDC30, CCDC32, CCDC33, CCDC34, CCDC38, CCDC39-AS1, CCDC40,
CCDC43, CCDC47, CCDC51, CCDC57, CCDC59, CCDC6, CCDC61, CCDC62, CCDC7, CCDC71, CCDC74A, CCDC77, CCDC78, CCDC82, CCDC83, CCDC85C, CCDC86, CCDC86P2, CCDC87, CCDC88A, CCDC88B, CCDC88C, CCDC88C-DT, CCDC9, CCDC90B,
CCDC91, CCDC92, CCDC92B, CCDC93, CCDC97, CCHCR1, CCL26, CCM2, CCN1, CCN5, CCNA1, CCNB1, CCNB1IP1, CCNC, CCND1, CCND3, CCNDBP1, CCNE1, CCNE2, CCNF, CCNG1, CCNG2, CCNH, CCNI, CCNJ,
CCNJL, CCNK, CCNL1, CCNL2, CCNO, CCNO-DT, CCNP, CCNQ, CCNT1, CCNT2, CCNY, CCNYL1, CCP110, CCPG1, CCS, CCSAP, CCSER2, CCT2, CCT3, CCT4, CCT5, CCT6A, CCT6P1, CCT6P3, CCT7,
CCT8, CCZ1B, CD101-AS1, CD151, CD164, CD22, CD274, CD276, CD2AP, CD2BP2, CD302, CD320, CD37, CD46, CD47, CD55, CD59, CD63, CD63-AS1, CD68, CD70, CD72, CD81, CD82, CD8A,
CD99P1, CDAN1, CDC123, CDC14B, CDC20, CDC20-DT, CDC23, CDC25A, CDC25B, CDC25C, CDC26, CDC27, CDC34, CDC37, CDC37L1, CDC37L1-DT, CDC40, CDC42, CDC42BPB, CDC42BPG, CDC42EP2, CDC42EP3, CDC42EP4, CDC42SE1, CDC42SE2,
CDC45, CDC50A, CDC50B, CDC5L, CDC6, CDC7, CDC73, CDCA2, CDCA3, CDCA4, CDCA5, CDCA7L, CDCA8, CDCP2, CDH1, CDH13-AS2, CDH15, CDH24, CDH26, CDH3, CDH5, CDHR3, CDIN1, CDIP1, CDIPT,
CDIPTOSP, CDK1, CDK10, CDK11A, CDK11B, CDK12, CDK13, CDK16, CDK17, CDK18, CDK19, CDK2, CDK20, CDK2AP1, CDK2AP2, CDK3, CDK4, CDK5, CDK5R1, CDK5R2, CDK5RAP1, CDK5RAP2, CDK5RAP3, CDK7, CDK9,
CDKAL1, CDKL3, CDKL4, CDKL5, CDKN1A, CDKN1B, CDKN1C, CDKN2AIP, CDKN2C, CDKN2D, CDKN3, CDNF, CDON, CDPF1, CDR2, CDR2-DT, CDR2L, CDRT15P3, CDS1, CDS2, CDT1, CDV3, CDYL, CDYL-AS1, CEACAM16-AS1,
CEACAM19, CEACAM7, CEBPA, CEBPA-DT, CEBPB, CEBPB-AS1, CEBPG, CEBPZ, CEBPZOS, CELF1, CELF3, CELF6, CELSR1, CELSR2, CELSR3, CEMP1, CENATAC, CENPA, CENPB, CENPBD1P, CENPC, CENPF, CENPH, CENPI, CENPK,
CENPL, CENPM, CENPN, CENPO, CENPP, CENPQ, CENPS, CENPS-CORT, CENPT, CENPU, CENPW, CENPX, CEP104, CEP112, CEP120, CEP128, CEP131, CEP135, CEP15, CEP152, CEP164, CEP170B, CEP19, CEP192, CEP20,
CEP250, CEP290, CEP295, CEP350, CEP43, CEP44, CEP55, CEP57, CEP57L1, CEP63, CEP68, CEP70, CEP72, CEP76, CEP78, CEP83, CEP83-DT, CEP85, CEP85L, CEP89, CEP95, CEPT1, CERCAM, CERK, CERS1,
CERS2, CERS5, CERS6, CERT1, CES2, CES3, CETN2, CETN3, CETN3-AS1, CFAP119, CFAP144, CFAP184, CFAP184-OT1, CFAP20, CFAP206, CFAP20DC, CFAP210, CFAP221, CFAP251, CFAP263, CFAP276, CFAP298, CFAP298-TCP10L, CFAP36, CFAP410,
CFAP418, CFAP43, CFAP45, CFAP52, CFAP53, CFAP54, CFAP57, CFAP58, CFAP58-DT, CFAP61, CFAP65, CFAP69, CFAP70, CFAP73, CFAP95, CFAP95-DT, CFAP96, CFAP97, CFAP99, CFDP1, CFL1, CFL1P1, CFLAR, CGAS, CGB7,
CGGBP1, CGN, CGRRF1, CHAC1, CHAF1A, CHAF1B, CHAMP1, CHCHD10, CHCHD2, CHCHD3, CHCHD4, CHCHD5, CHCHD6, CHCHD7, CHCT1, CHD1, CHD1L, CHD2, CHD3, CHD6, CHD8, CHD9, CHD9NB, CHDH, CHEK2,
CHERP, CHFR, CHIC2, CHID1, CHIT1, CHKA, CHKB, CHKB-CPT1B, CHKB-DT, CHLSN, CHML, CHMP1A, CHMP1B, CHMP2A, CHMP2B, CHMP3, CHMP4B, CHMP5, CHMP7, CHN1, CHORDC1, CHP1, CHPF, CHRAC1, CHRM1-AS1,
CHROMR, CHST11, CHST12, CHST15, CHST8, CHSY1, CHTF18, CHTF8, CHTOP, CHUK, CHURC1, CHURC1-FNTB, CIAO1, CIAO2A, CIAO2B, CIAO3, CIAPIN1, CIART, CIB1, CIB4, CIBAR2, CIC, CIDEB, CIDECP1, CIITA,
CILK1, CILP2, CIMAP3, CIMIP2C, CIMIP5, CIMIP6, CINP, CIP2A, CIPC, CIRBP, CISD1, CISD2, CISD3, CISH, CIT, CITED2, CITED4, CIZ1, CKAP2L, CKAP5, CKB, CKLF, CKLF-CMTM1, CKMT2-AS1, CKS1B,
CKS2, CLASP1, CLASP2, CLASRP, CLBA1, CLCC1, CLCF1, CLCN3, CLCN5, CLCN6, CLCN7, CLDN12, CLDN14-AS1, CLDN23, CLDN3, CLDN4, CLDN6, CLDN7, CLDND1, CLEC16A, CLGN, CLHC1, CLIC1, CLIC3, CLIC4,
CLIP1, CLIP2, CLIP4, CLK1, CLK2, CLK3, CLK4, CLMN, CLN3, CLN5, CLN6, CLN8, CLN8-AS1, CLNK, CLNS1A, CLOCK, CLP1, CLPB, CLPTM1, CLPTM1L, CLPX, CLTA, CLTB, CLTC, CLU,
CLUH, CLUHP3, CLUL1, CLVS2, CLYBL, CMAS, CMC1, CMC2, CMC4, CMIP, CMPK1, CMTM1, CMTM3, CMTM4, CMTM6, CMTM8, CMTR1, CMTR2, CMYA5, CNBD2, CNBP, CNDP2, CNEP1R1, CNGA1, CNGA4,
CNIH1, CNIH2, CNIH3, CNIH3-AS2, CNN2, CNNM2, CNNM3, CNNM4, CNOT1, CNOT11, CNOT12, CNOT2, CNOT3, CNOT4, CNOT6, CNOT7, CNOT8, CNOT9, CNP, CNPPD1, CNPY2, CNPY4, CNST, CNTD1, CNTRL,
CNTROB, COA3, COA4, COA5, COA6, COA6-AS1, COA7, COA8, COASY, COBL, COBLL1, COG1, COG2, COG3, COG4, COG5, COG6, COG8, COIL, COL13A1, COL18A1, COL19A1, COL27A1, COL5A1, COL6A1,
COL6A4P1, COL8A2, COL9A3, COLGALT1, COMMD1, COMMD2, COMMD3, COMMD3-BMI1, COMMD4, COMMD5, COMMD6, COMMD7, COMMD8, COMT, COMTD1, COP1, COPB2, COPB2-DT, COPE, COPG1, COPG2, COPRS, COPS2, COPS3, COPS4,
COPS5, COPS6, COPS7A, COPS7B, COPS8, COPS8-DT, COPS9, COPZ1, COQ10A, COQ10B, COQ2, COQ4, COQ5, COQ6, COQ7, COQ7-DT, COQ8A, COQ8B, COQ9, CORO1B, CORO1C, CORO2A, CORO2B, CORO6, CORO7,
CORO7-PAM16, COTL1, COX10, COX10-DT, COX11, COX14, COX15, COX16, COX17, COX18, COX19, COX4I1, COX5A, COX5B, COX6A1, COX6B1, COX6C, COX7A2, COX7A2L, COX7B, COX7C, COX8A, COXFA4, COXFA4L3, CPA4,
CPAP, CPB2-AS1, CPD, CPEB3, CPEB4, CPLANE2, CPLX3, CPM, CPNE1, CPNE3, CPNE4, CPNE5, CPNE7, CPOX, CPPED1, CPSF1, CPSF2, CPSF3, CPSF4, CPSF6, CPSF7, CPT1A, CPT2, CPTP, CPVL,
CRABP2, CRACD, CRACDL, CRACR2A, CRACR2B, CRADD, CRAMP1, CRAT, CRB3, CRBN, CRCP, CREB1, CREB3, CREB3L2, CREB3L3, CREB3L4, CREBBP, CREBL2, CREBRF, CREBZF, CREG1, CREG2, CRELD1, CRELD2, CREM,
CRHR1, CRIP1, CRIP2, CRIPT, CRISP3, CRISPLD2, CRK, CRKL, CRLF3, CRLS1, CRNKL1, CROCCP2, CROCCP3, CROT, CRTAP, CRTC1, CRTC2, CRTC3-AS1, CRY1, CRY2, CRYBB2P1, CRYBG1, CRYBG2, CRYBG3, CRYM,
CRYZ, CRYZL1, CS, CSAD, CSDE1, CSE1L, CSE1L-DT, CSF3R, CSGALNACT2, CSGALNACT2-DT, CSH2, CSHL1, CSK, CSKMT, CSMD3, CSNK1A1, CSNK1D, CSNK1E, CSNK1G1, CSNK1G2, CSNK1G3, CSNK2A1, CSNK2A2, CSNK2B, CSPP1,
CSRNP1, CSRNP2, CSRP1, CSRP1-AS1, CSRP2, CST3, CSTB, CSTF1, CSTF2, CSTF2T, CSTPP1, CT62, CT70, CT75, CTB-30L5.1, CTBP1, CTBP1-DT, CTBP2, CTCF, CTDNEP1, CTDSP1, CTDSP2, CTDSPL, CTDSPL2, CTIF,
CTNNA1, CTNNA1-AS1, CTNNAL1, CTNNB1, CTNNBIP1, CTNNBL1, CTNND2, CTNS, CTPS1, CTR9, CTSA, CTSB, CTSD, CTSH, CTSL, CTSS, CTSV, CTTN, CTTNBP2NL, CTU1, CTU2, CTXN1, CUEDC1, CUEDC2, CUL1,
CUL3, CUL4A, CUL4B, CUL5, CUL7, CUL9, CUTA, CUTC, CUX1, CWC15, CWC25, CWF19L1, CWF19L2, CXCL12, CXCL16, CXCR4, CXorf38, CXorf58, CXXC1, CXXC5, CYB561, CYB561A3, CYB561D1, CYB561D2, CYB5A,
CYB5B, CYB5D1, CYB5D2, CYB5R1, CYB5R3, CYB5R4, CYB5R5, CYBA, CYBC1, CYC1, CYCS, CYFIP1, CYFIP2, CYGB, CYLD, CYP19A1, CYP1B1, CYP1B1-AS1, CYP20A1, CYP24A1, CYP26B1, CYP27A1, CYP2E1, CYP2R1, CYP2U1,
CYP39A1, CYP46A1, CYP4B1, CYP4F3, CYP4V2, CYP51A1, CYP51A1-AS1, CYREN, CYRIB, CYSRT1, CYSTM1, CYTH1, CYTH2, CYTH3, CZIB, CZIB-DT, D2HGDH, DAAM1, DAB1, DAB2, DAB2IP, DACH1, DACT3, DACT3-AS1, DAD1
